Organism: Mus musculus
Source: MSigDB 2026.2.Mm, Mammalian Phenotype Ontology

Members (16):
4933434E20Rik, Chtop, Cited2, Crim1, Dll1, Dll3, Gas2l2, H13, Lfng, Lrp6, Mesp2, Nrarp, Psen1, Sh3pxd2a, Tbx18, Uncx

Set: MP_FUSED_DORSAL_ROOT_GANGLION
loss of DRG spacing pattern and the appearance of two or more ganglia as one
Exact source: MP:0000963
